Set: Neratinib
Species: Homo sapiens
Database: KEA3, KinomeScan library
Content: kinases bound by a drug in KINOMEscan assays

Kinases bound (60):
AXL, BLK, BTK, CSK, CSNK1E, EGFR, EIF2AK4, ERBB2, ERBB3, ERBB4, FER, FES, FGR, GAK, HCK, HIPK4, INSR, KPCD2, LCK, LYN, M3K12, M3K2, M4K1, M4K3, MAP3K19,
MAP3K3, MAP3K4, MAP4K2, MAP4K4, MAP4K5, MAPK10, MAPK8, MERTK, MET, MINK1, MKNK1, MP2K1, MP2K2, MP2K5, MP2K7, MST1, NEK2, NEK3, NUAK2, PAK1, PAK2, SIK1, SLK, STK10, STK17A,
STK17B, STK24, STK25, STK26, STK3, STK33, TIE1, TNIK, TNK2, YES1
